# AMPA glutamate receptor complex

Organism: Danio rerio
Source: Gene Ontology annotations
Aspect: cellular component
Evidence codes: IBA biological aspect of ancestor

An assembly of four or five subunits which form a structure with an extracellular N-terminus and a large loop that together form the ligand binding domain. The C-terminus is intracellular. The ionotropic glutamate receptor complex itself acts as a ligand gated ion channel; on binding glutamate, charged ions pass through a channel in the center of the receptor complex. The AMPA receptors mediate fast synaptic transmission in the CNS and are composed of subunits GluR1-4, products from separate genes. These subunits have an extracellular N-terminus and an intracellular C-terminus.

Genes annotated directly: part of, IBA (20):
cacng8a cacng5a grik6 si:dkey-283b1.7 cacng3b vwc2l grid1b cacng2b abhd6a grid2 shisa9a grid1a abhd6b gria3b cacng8b si:ch211-251b21.1 cacng7a cacng4b shisa9b gria2a

Identifier: GO:0032281
Synonyms: alpha-amino-3-hydroxy-5-methyl-4-isoxazolepropionic acid selective glutamate receptor complex; AMPA-selective glutamate receptor complex
Parent terms: is a ionotropic glutamate receptor complex
